# spastic hemiplegia

Organism: Rattus norvegicus
Source: Rat Genome Database disease ontology annotations
Evidence codes: ISO sequence orthology

A spastic cerebral palsy that affects one side of the body resulting in stiff arm, hand and leg. On the affected side, the arm and leg may not develop normally.

Genes annotated directly (1):
- Tbk1 (TANK-binding kinase 1): ISO from ClinVar PMID:25741868

Identifier: DOID:10967
Synonyms: congenital hemiplegia; hemiplegic cerebral palsy; hemiplegic infantile cerebral palsy; spastic hemiplegic cerebral palsy
Parent terms: is a spastic cerebral palsy; is a hemiplegia
